# Vyvanse

Organism: Homo sapiens
Source: DSigDB
Evidence: approved drug, PubChem bioassay activity

Targets (3):
- SLC18A2 (solute carrier family 18 member A2)
- SLC6A2 (solute carrier family 6 member 2)
- SLC6A3 (solute carrier family 6 member 3)
